microRNA set: inorganic cation transmembrane transport (GO:0098662)
Species: Homo sapiens
Database: miEAA, GO Annotations indirect mature

microRNAs (178):
hsa-miR-7113-3p, hsa-miR-6849-3p, hsa-miR-1-3p, hsa-miR-6735-3p, hsa-miR-661, hsa-miR-6780a-5p, hsa-miR-6875-3p, hsa-miR-6778-5p, hsa-miR-657, hsa-miR-7977, hsa-miR-4699-3p, hsa-miR-4514, hsa-miR-329-5p, hsa-miR-7106-5p, hsa-miR-367-3p, hsa-miR-4511, hsa-miR-4423-3p, hsa-miR-4766-5p, hsa-miR-4284, hsa-miR-550a-3-5p, hsa-miR-4659a-3p, hsa-miR-6779-5p, hsa-miR-93-5p, hsa-miR-7847-3p, hsa-miR-6134,
hsa-miR-1273h-5p, hsa-miR-890, hsa-miR-342-3p, hsa-miR-33a-5p, hsa-miR-3926, hsa-miR-3133, hsa-miR-646, hsa-miR-4715-3p, hsa-miR-660-3p, hsa-miR-6499-3p, hsa-miR-512-3p, hsa-miR-664a-5p, hsa-miR-21-5p, hsa-miR-526b-3p, hsa-miR-548au-3p, hsa-miR-550b-2-5p, hsa-miR-1226-5p, hsa-miR-3140-5p, hsa-miR-4537, hsa-miR-1228-3p, hsa-miR-4279, hsa-miR-15b-5p, hsa-miR-4692, hsa-miR-6893-5p, hsa-miR-339-5p,
hsa-miR-3689c, hsa-miR-4736, hsa-miR-149-3p, hsa-miR-4654, hsa-miR-6852-5p, hsa-miR-4701-5p, hsa-miR-3919, hsa-miR-1914-5p, hsa-miR-6779-3p, hsa-miR-4673, hsa-miR-3148, hsa-miR-10b-5p, hsa-miR-20a-5p, hsa-miR-17-5p, hsa-miR-26b-5p, hsa-miR-3689a-3p, hsa-miR-580-3p, hsa-miR-3616-3p, hsa-miR-556-3p, hsa-miR-4729, hsa-miR-1910-3p, hsa-miR-6880-5p, hsa-miR-4659b-3p, hsa-miR-4720-5p, hsa-miR-4645-5p,
hsa-miR-5193, hsa-miR-372-3p, hsa-miR-30b-3p, hsa-miR-6883-5p, hsa-miR-510-5p, hsa-miR-4722-5p, hsa-miR-20b-5p, hsa-miR-514a-3p, hsa-miR-4497, hsa-miR-520c-3p, hsa-miR-24-3p, hsa-miR-142-3p, hsa-miR-5588-5p, hsa-miR-4648, hsa-miR-4421, hsa-miR-3190-5p, hsa-miR-106a-5p, hsa-miR-6889-3p, hsa-miR-302d-3p, hsa-miR-520a-3p, hsa-miR-6808-5p, hsa-miR-4794, hsa-miR-6124, hsa-miR-6851-5p, hsa-miR-6785-5p,
hsa-miR-519d-3p, hsa-miR-455-3p, hsa-miR-675-5p, hsa-miR-363-3p, hsa-miR-5003-3p, hsa-miR-34b-3p, hsa-miR-335-5p, hsa-miR-302e, hsa-miR-6084, hsa-miR-4642, hsa-miR-4769-5p, hsa-miR-155-5p, hsa-miR-3689b-3p, hsa-miR-1233-5p, hsa-miR-449c-5p, hsa-miR-1271-3p, hsa-miR-940, hsa-miR-6086, hsa-miR-32-5p, hsa-miR-302a-3p, hsa-miR-520d-3p, hsa-miR-548s, hsa-miR-6511a-5p, hsa-miR-4721, hsa-miR-6799-5p,
hsa-miR-92a-3p, hsa-miR-373-3p, hsa-miR-3689d, hsa-miR-2682-5p, hsa-miR-377-5p, hsa-miR-221-5p, hsa-miR-148b-3p, hsa-miR-4793-5p, hsa-miR-1298-3p, hsa-miR-10a-5p, hsa-miR-520e-3p, hsa-miR-941, hsa-miR-3922-3p, hsa-miR-6516-5p, hsa-miR-383-3p, hsa-miR-514b-3p, hsa-miR-1268b, hsa-miR-6732-3p, hsa-miR-4318, hsa-miR-3937, hsa-miR-3614-3p, hsa-miR-4746-3p, hsa-miR-520b-3p, hsa-miR-6845-3p, hsa-miR-137-3p,
hsa-miR-4668-5p, hsa-miR-5699-3p, hsa-miR-542-3p, hsa-miR-302b-3p, hsa-miR-134-3p, hsa-miR-4466, hsa-miR-3176, hsa-miR-34b-5p, hsa-miR-92b-3p, hsa-miR-539-5p, hsa-miR-106b-5p, hsa-miR-9-5p, hsa-miR-550a-5p, hsa-miR-6749-3p, hsa-miR-136-5p, hsa-miR-1233-3p, hsa-miR-25-3p, hsa-miR-16-5p, hsa-miR-1268a, hsa-miR-4710, hsa-miR-4799-3p, hsa-miR-3978, hsa-miR-4756-3p, hsa-miR-4728-5p, hsa-miR-302c-3p,
hsa-miR-205-5p, hsa-miR-8073, hsa-miR-3126-3p
